OLIG1 (oligodendrocyte transcription factor 1)
Homo sapiens, ChEA3 tissue library, prostate

Content: genes co-expressed with the factor in samples of this tissue

Co-expressed genes (300):
POU2AF2 HMX3 RGS21 PSD2 HMX2 POU2F3 TUBB2B BMX HEPACAM2 NOXO1 RGS13 PIK3R5 DAZ2 IGHV5-78 CORO2B IRAG2 MATK SPIB TRPM5 GNG13 GUCA1A LIN28B AVIL RP11-330H6.5 USP41P
KCNB2 OLIG2 COL9A3 DMRTB1 ALKAL1 GNAT3 DPYSL5 PRSS29P DRD5P2 DRD5P1 DRD5 MYBPC2 KCNJ4 IL17RB MFNG TLX3 ATP2A3 ISM2 CNR1 HLA-DPB2 AVPR2 CNPY1 HTR3E CH17-13I23.2 RBM38
RCOR2 SH2D6 APOBEC1 RP11-529A4.12 LZTS1 HCK DGKI HOXC5 RSPO4 NKAIN1P1 H1-9P ALOX5 BNIP5 DAZ1 TSPAN12 CNTN6 CPB1 OGDHL FADS2B NMU CHAT PDCL2 BIK PLA2G4A NCF4
UBE2QL1 CCNP ARHGAP4 RP11-118B18.3 NRTN CCL25 SCN3A TAMALIN CRB3P1 MIR9-1HG GFI1B KCNH3 DPYSL3 TTYH1 RP11-546B8.6 MYCN TMEM108 CENPV HOXC10 KCNIP4 TUBA1A HOXA4 PDE2A INSM1 SMTNL2
RAB33A HOXA2 UCP2 ALPK3 USH1C TMPRSS5 OPCML ACTG1P22 SOX2 NEUROG1 ARNT2 ARHGEF19 GRIK2 NUS1P2 UBTFL1 RP11-540B6.2 CSK PLCB2 HOXC11 ASCL2 RP11-345F18.1 DLL3 SULT4A1 RP5-1187M17.10 CLPSL2
PLEKHJ1 INTS6L CRYBB1 OLFM3 ZNF804A C6orf15 SERPINF2 REC8 CORO7 TNFSF8 OVOL3 RP11-358N4.3 DIRAS2 ACTL8 C7orf33 LANCL3 ESX1 LIMD2 YWHABP1 DAZ4 DCLK2 ENO3 OR13A1 TAGLN3 TRIM53AP
HSPA2 ST6GALNAC5 DNAI2 AC006539.2 PIMREG CBFA2T3 KCNH2 RBFOX1 RP11-313C15.2 SPSB4 LRRC56 GPC2 CALHM1 APBA2 HOXC4 IGHVII-60-1 ABCB9 RP11-364B14.3 B4GALNT4 WSCD1 VMA22 LINGO1 COXFA4L2 VAV1 SAP25
CXXC5 C16orf86 RP11-331N16.1 RP11-540B6.3 TMPRSS6 HERC2P10 MT3 PLEKHG7 KCNG2 CENPUP2 RP11-448K10.1 CBLN1 CORO1A MRPS35P3 SLC18A3 AP000349.1 AP000349.2 MORC1 CERK CTD-2545M3.6 KLHDC7A CARMIL3 RGS14 MSRB1P1 SOX8
RP11-834C11.12 CNIH2 MACROH2A2 AGRP IGKV3D-7 PCBP4 TLR9 RP11-165D20.1 DGKZ PROX1 GOLGA7B OR7E83P ACTG1P18 ANKRD13B SPINDOC LRRC10B PLPP2 GAS7 TAS2R38 ADAM1A TAS1R3 PNMA6A TMEM74B RPL34P17 ALLC
IMP4 ANO2 VWDE PDXP HCN4 PAFAH1B3 PLEKHB1 TSSC4 HOXA1 SPHK2 IL33 SMARCB1 HAUS1P3 GLP1R HES6 SNAI1 PROM1 SYNGR3 STAC3 CSF2RB ZBTB12 SALL2 RP11-616M22.9 CASP6 ME3
CLEC17A RP11-83M16.4 MMP11 NXPH4 AB019438.66 AC018641.7 TGIF2 TAS2R2 RAB11FIP4 SAXO5 RP5-875O13.7 TTC41P CMAHP CEACAM19 RP11-481A20.8 IGLV7-35 PTGS1 RP9P LARGE2 AC000041.10 OLIG3 GTF3C5 RPUSD1 TCP11X2 CPSF4L
RP11-763B22.7 AC104073.1 LSM7 BUB3 PRSS58 EPOP KCNQ4 TSPOAP1 RP11-326I11.1 CARD9 ATPAF2 RELL2 PNMA6B RP11-616M22.10 NAT14 B9D1 ZNF428 STK11IP IGSF9 STMN1 CDK2AP1 RP4-738P11.4 HAP1 RASSF6 FAT3
